negative regulation of centriole replication
Xenopus laevis, Gene Ontology annotations

Any process that stops, prevents, or reduces the frequency, rate or extent of centriole replication.

Identifier: GO:0046600
Synonyms: down regulation of centriole replication; down-regulation of centriole replication; downregulation of centriole replication
Parent terms: is a negative regulation of centrosome duplication; is a regulation of centriole replication; is a negative regulation of organelle assembly
Regulates: negatively regulates centriole replication
Aspect: biological process
Evidence codes: IEA electronic annotation

Genes annotated directly (1):
- saxo6.L (stabilizer of axonemal microtubules 6 L homeolog): acts upstream of or within, IEA
